Kinase: CLK4 (CDC like kinase 4)
Species: Homo sapiens
Database: KEA3, PhosD.All library
Content: substrates predicted by PhosD

Predicted substrates (7):
ZNF768, LASP1, TRIP6, TES, ZNF384, ZBTB7B, ZHX1
